# NONHSAG012658

Organism: Homo sapiens
Source: miEAA, NPInter mature

microRNAs (50):
hsa-miR-106a-3p, hsa-miR-106b-3p, hsa-miR-130b-3p, hsa-miR-132-3p, hsa-miR-142-3p, hsa-miR-145-3p, hsa-miR-155-3p, hsa-miR-18a-3p, hsa-miR-199a-5p, hsa-miR-199b-5p, hsa-miR-20b-3p, hsa-miR-216a-3p, hsa-miR-224-5p, hsa-miR-27b-3p, hsa-miR-301b-3p, hsa-miR-302a-3p, hsa-miR-302b-3p, hsa-miR-302d-3p, hsa-miR-302e, hsa-miR-31-5p, hsa-miR-3139, hsa-miR-3167, hsa-miR-329-3p, hsa-miR-330-3p, hsa-miR-362-5p,
hsa-miR-3666, hsa-miR-3681-3p, hsa-miR-372-3p, hsa-miR-373-3p, hsa-miR-376a-3p, hsa-miR-376b-3p, hsa-miR-376c-3p, hsa-miR-409-5p, hsa-miR-410-3p, hsa-miR-454-3p, hsa-miR-493-5p, hsa-miR-501-3p, hsa-miR-502-5p, hsa-miR-5195-3p, hsa-miR-519d-3p, hsa-miR-520a-5p, hsa-miR-520b-3p, hsa-miR-520c-3p, hsa-miR-520d-5p, hsa-miR-520e-3p, hsa-miR-526b-3p, hsa-miR-5590-3p, hsa-miR-613, hsa-miR-876-5p, hsa-miR-93-3p
